intestinal cholesterol absorption
Homo sapiens, Harmonizome dataset GO Biological Process Annotations 2025

Uptake of cholesterol into the blood by absorption from the small intestine. (Gene Ontology, GO_0030299)

Link: http://amigo.geneontology.org/amigo/term/GO:0030299
Set type: biological process
Association: gene-biological process associations from curated gene annotations
Measurement: association by literature curation

Genes (10):
- ABCG5 (ATP binding cassette subfamily G member 5)
- ABCG8 (ATP binding cassette subfamily G member 8)
- AKR1C1 (aldo-keto reductase family 1 member C1)
- CD36 (CD36 molecule (CD36 blood group))
- CEL (carboxyl ester lipase)
- LDLR (low density lipoprotein receptor)
- LIMA1 (LIM domain and actin binding 1)
- NPC1 (NPC intracellular cholesterol transporter 1)
- NPC1L1 (NPC1 like intracellular cholesterol transporter 1)
- SOAT2 (sterol O-acyltransferase 2)
